# chromoplast membrane

Organism: Arabidopsis thaliana
Source: Gene Ontology annotations
Aspect: cellular component
Evidence codes: IEA electronic annotation

Either of the lipid bilayers that surround a chromoplast and form the chromoplast envelope.

Genes annotated directly (1):
- IM (Alternative oxidase family protein): located in, IEA

Identifier: GO:0046862
Parent terms: is a plastid membrane; part of chromoplast envelope
